# signaling receptor regulator activity

Organism: Canis lupus familiaris
Source: Gene Ontology annotations
Aspect: molecular function
Further genes annotated only to more specific terms: 472
Evidence codes: IEA electronic annotation

Binds to and modulates the activity of a receptor.

Genes annotated directly (3):
- GRID1 (glutamate ionotropic receptor delta type subunit 1): contributes to, IEA
- CBLN2 (cerebellin 2 precursor): contributes to, IEA
- CBLN1 (cerebellin 1 precursor): contributes to, IEA

Genes annotated directly: enables, IEA (5):
A0A8I3PKQ4, CLEC12A, CLEC12B, LOC106557878, MRAP2

Identifier: GO:0030545
Parent terms: is a molecular function regulator activity
Child terms with annotated genes: signaling receptor activator activity (452); signaling receptor inhibitor activity (23); neurotransmitter receptor regulator activity (14)
